INTS9 (Homo sapiens): relations recorded in curated interaction databases

INTS9 interacts with ACADVL (BioGRID) [PMID 22939629]; AP1B1 (BioGRID) [PMID 22863883]; BRAT1 (BioGRID) [PMID 33961781]; BRD4 (BioGRID) [PMID 30554943]; CALML3 (BioGRID) [PMID 33961781]; CCNF (BioGRID) [PMID 36114006]; CEP19 (IntAct/BioGRID) [PMID 26638075]; CIT (BioGRID) [PMID 31586073]; CLEC16A (BioGRID) [PMID 36538041]; CSNK2A2 (BioGRID) [PMID 35271311]; CTBP2 (BioGRID) [PMID 30585266]; ESR1 (IntAct/BioGRID) [PMID 31527615]; ESR2 (BioGRID) [PMID 29509190]; GAPDH (BioGRID) [PMID 35271311]; GRN (BioGRID) [PMID 33961781]; H2BC21 (BioGRID) [PMID 35271311]; H4C1 (BioGRID) [PMID 30804502]; H4C11 (BioGRID) [PMID 30804502]; H4C12 (BioGRID) [PMID 30804502]; H4C13 (BioGRID) [PMID 30804502]; H4C14 (BioGRID) [PMID 30804502]; H4C15 (BioGRID) [PMID 30804502]; H4C16 (BioGRID) [PMID 30804502]; H4C2 (BioGRID) [PMID 30804502]; H4C3 (BioGRID) [PMID 30804502].
INTS9 interacts with H4C4 (BioGRID) [PMID 30804502]; H4C5 (BioGRID) [PMID 30804502]; H4C6 (BioGRID) [PMID 30804502]; H4C8 (BioGRID) [PMID 30804502]; H4C9 (BioGRID) [PMID 30804502]; HNF4A (BIND) [PMID 14988562]; INTS1 (IntAct/BioGRID) [PMID 20133760, 32647223]; INTS10 (IntAct/BioGRID) [PMID 16239144, 32647223, 33548203]; INTS11 (IntAct/BioGRID/HPRD) [PMID 15684398, 16239144, 24981860, 26344197, 28396433, 32647223 and 3 more]; INTS13 (IntAct) [PMID 32647223, 33548203]; INTS14 (IntAct/BioGRID) [PMID 26496610, 32647223, 33548203, 35271311]; INTS3 (BioGRID) [PMID 20133760, 35271311]; INTS4 (IntAct/BioGRID) [PMID 22939629, 26344197, 32647223, 33548203, 33961781, 36180473]; INTS5 (BioGRID) [PMID 20133760, 26344197, 35271311]; INTS6 (BioGRID) [PMID 20133760, 34004147]; INTS7 (IntAct) [PMID 32647223]; KPNA1 (BioGRID) [PMID 33961781]; KPNA2 (BioGRID) [PMID 33961781]; NABP2 (BioGRID) [PMID 33961781]; NDUFA3 (BioGRID) [PMID 35271311]; NELFB (BioGRID) [PMID 35271311]; PLEKHA4 (BioGRID) [PMID 31091453]; POLR2B (BioGRID) [PMID 35271311]; POLR2E (BioGRID) [PMID 35271311]; POLR2F (BioGRID) [PMID 35271311].
INTS9 interacts with POLR2H (BioGRID) [PMID 35271311]; POLR2I (BioGRID) [PMID 35271311]; POLR2J (BioGRID) [PMID 35271311]; POLR2K (BioGRID) [PMID 35271311]; PPP2CA (IntAct/BioGRID) [PMID 26496610, 28330616, 35271311]; PPP2CB (IntAct/BioGRID) [PMID 26496610]; PPP2R1A (IntAct/BioGRID) [PMID 26496610, 28330616]; RECQL4 (BioGRID) [PMID 29229926]; RUNX1 (BioGRID) [PMID 28533407]; SEM1 (BioGRID) [PMID 16239144, 35271311]; SNRNP40 (BioGRID) [PMID 37689310]; SOX2 (IntAct/BioGRID) [PMID 23667531]; SPANXN4 (BioGRID) [PMID 33961781]; SSRP1 (BioGRID) [PMID 35271311]; SUPT5H (BioGRID) [PMID 35271311]; TBC1D2 (BioGRID) [PMID 22863883]; TERF2IP (BioGRID) [PMID 34079125]; TOP1 (BioGRID) [PMID 35271311]; TP53BP1 (IntAct/BioGRID) [PMID 29656893]; TRIM67 (BioGRID) [PMID 36215168]; TRIP10 (BioGRID) [PMID 22863883]; TXNIP (BioGRID) [PMID 31669268]; WDR73 (BioGRID) [PMID 33961781].
INTS9 is in a complex with BRCA2 (CORUM) [PMID 16239144]; INTS1 (IntAct/CORUM) [PMID 14681455, 16239144, 32647223, 32697989, 33548203]; INTS10 (IntAct/CORUM) [PMID 14681455, 16239144, 32647223, 32697989, 33548203]; INTS11 (IntAct/CORUM) [PMID 14681455, 16239144, 32647223, 32697989, 33548203]; INTS12 (IntAct/CORUM) [PMID 14681455, 16239144, 32647223, 32697989, 33548203]; INTS13 (IntAct) [PMID 14681455, 32647223, 32697989, 33548203]; INTS14 (IntAct) [PMID 14681455, 32647223, 32697989, 33548203]; INTS2 (IntAct/CORUM) [PMID 14681455, 16239144, 32647223, 32697989, 33548203]; INTS3 (IntAct/CORUM) [PMID 14681455, 16239144, 32647223, 32697989, 33548203]; INTS4 (IntAct/CORUM) [PMID 14681455, 16239144, 32647223, 32697989, 33548203]; INTS5 (IntAct/CORUM) [PMID 14681455, 16239144, 32647223, 32697989, 33548203]; INTS6 (IntAct/CORUM) [PMID 14681455, 16239144, 32647223, 32697989, 33548203]; INTS7 (IntAct/CORUM) [PMID 14681455, 16239144, 32647223, 32697989, 33548203]; INTS8 (IntAct/CORUM) [PMID 14681455, 16239144, 32647223, 32697989, 33548203]; LENG8 (CORUM) [PMID 16239144]; POLR2A (CORUM) [PMID 16239144]; POLR2B (CORUM) [PMID 16239144]; SAC3D1 (CORUM) [PMID 16239144]; SEM1 (CORUM) [PMID 16239144].